Set: UMUC3 URINARY TRACT
Species: Homo sapiens
Database: Enrichr library Cancer Cell Line Encyclopedia
Set type: genes highly expressed in a cancer cell line relative to other lines
Resource: https://portals.broadinstitute.org/ccle/home

Genes (57):
LOC100130938, MC3R, ADTRP, LOC100129104, LILRA3, ZNF32-AS3, PTGIR, WDFY2, VSTM1, DNTTIP1, FAM133A, IL13RA2, IFNA16, COX7B2, LOC100287765, AKNAD1, TIE1, LOC100505906, SUGT1P1, DYNC1H1, TAFA2, RAD21L1, LENEP, EPPIN, GALNT16,
KCNMA1, ZNF385D, PAPOLB, C8orf74, NEXN-AS1, CHRNA4, LOC286178, TAS2R1, DELE1, CLCA3P, PICSAR, PAQR5, LOC100507033, VEPH1, PXDNL, CFAP54, LOC100506105, DSCAM, ADGRB1, LINC00317, LOC100287558, OR2M4, LOC100131316, LINC00460, LOC100286844,
XK, D21S2088E, LOC100268168, LRRC8C-DT, DDX43, BLID, GRM7
